# MP:0000062 increased bone mineral density

Organism: Mus musculus
Source: Enrichr library MGI Mammalian Phenotype 2017
Set type: genes associated with a phenotype

Genes (106):
- Ddhd1 (DDHD domain containing 1)
- Arsb (arylsulfatase B)
- Prkab1 (protein kinase, AMP-activated, beta 1 non-catalytic subunit)
- Adipoq (adiponectin, C1Q and collagen domain containing)
- Htr3b (5-hydroxytryptamine (serotonin) receptor 3B)
- Atp11a (ATPase, class VI, type 11A)
- Mlec (malectin)
- Ca7 (carbonic anhydrase 7)
- Ghrhr (growth hormone releasing hormone receptor)
- Hat1 (histone aminotransferase 1)
- Map3k1 (mitogen-activated protein kinase kinase kinase 1)
- Stard5 (StAR related lipid transfer domain containing 5)
- Xylb (xylulokinase homolog (H. influenzae))
- Enox1 (ecto-NOX disulfide-thiol exchanger 1)
- Tnfrsf9 (tumor necrosis factor receptor superfamily, member 9)
- Snap29 (synaptosomal-associated protein 29)
- Il6st (interleukin 6 signal transducer)
- Cast (calpastatin)
- Slc39a5 (solute carrier family 39 (metal ion transporter), member 5)
- Sostdc1 (sclerostin domain containing 1)
- Parvb (parvin, beta)
- Cnr1 (cannabinoid receptor 1)
- Pex3 (peroxisomal biogenesis factor 3)
- Osbpl3 (oxysterol binding protein-like 3)
- Spp1 (secreted phosphoprotein 1)
- Foxn1 (forkhead box N1)
- Sost (sclerostin)
- Pcsk5 (proprotein convertase subtilisin/kexin type 5)
- Tdrp (testis development related protein)
- Tmem64 (transmembrane protein 64)
- Dop1b (DOP1 leucine zipper like protein B)
- Fkbp11 (FK506 binding protein 11)
- Tlr4 (toll-like receptor 4)
- Idua (iduronidase, alpha-L)
- Nbr1 (NBR1, autophagy cargo receptor)
- Nos2 (nitric oxide synthase 2, inducible)
- Ank (progressive ankylosis)
- Bmp3 (bone morphogenetic protein 3)
- Pclaf (PCNA clamp associated factor)
- Alox5 (arachidonate 5-lipoxygenase)
- Pyy (peptide YY)
- Jdp2 (Jun dimerization protein 2)
- Smurf1 (SMAD specific E3 ubiquitin protein ligase 1)
- Tnfrsf11a (tumor necrosis factor receptor superfamily, member 11a, NFKB activator)
- Ager (advanced glycosylation end product-specific receptor)
- Hdac6 (histone deacetylase 6)
- Csf1r (colony stimulating factor 1 receptor)
- Tyrobp (TYRO protein tyrosine kinase binding protein)
- Col1a1 (collagen, type I, alpha 1)
- Cd14 (CD14 antigen)
- Satb1 (special AT-rich sequence binding protein 1)
- F2r (coagulation factor II thrombin receptor)
- Amer1 (APC membrane recruitment 1)
- Esr1 (estrogen receptor 1 (alpha))
- Rgs10 (regulator of G-protein signalling 10)
- Il20ra (interleukin 20 receptor, alpha)
- Tnf (tumor necrosis factor)
- Prokr1 (prokineticin receptor 1)
- Zhx3 (zinc fingers and homeoboxes 3)
- Vdr (vitamin D (1,25-dihydroxyvitamin D3) receptor)
- Camk4 (calcium/calmodulin-dependent protein kinase IV)
- Slc5a2 (solute carrier family 5 (sodium/glucose cotransporter), member 2)
- Calca (calcitonin/calcitonin-related polypeptide, alpha)
- Khdrbs1 (KH domain containing, RNA binding, signal transduction associated 1)
- Babam2 (BRISC and BRCA1 A complex member 2)
- Frzb (frizzled-related protein)
- Ctsk (cathepsin K)
- Acp5 (acid phosphatase 5, tartrate resistant)
- Mstn (myostatin)
- Cdc26 (cell division cycle 26)
- Anxa1 (annexin A1)
- Clcn7 (chloride channel, voltage-sensitive 7)
- Cdh4 (cadherin 4)
- Grem2 (gremlin 2, DAN family BMP antagonist)
- Cnmd (chondromodulin)
- Thbs2 (thrombospondin 2)
- Tnfrsf1a (tumor necrosis factor receptor superfamily, member 1a)
- Pzp2 (PZP alpha-2-macroglobulin like 2)
- Apoe (apolipoprotein E)
- Col1a2 (collagen, type I, alpha 2)
- Ap4e1 (adaptor-related protein complex AP-4, epsilon 1)
- Dppa1 (developmental pluripotency associated 1)
- Ahcy (S-adenosylhomocysteine hydrolase)
- Nos1 (nitric oxide synthase 1, neuronal)
- Lrrk1 (leucine-rich repeat kinase 1)
- Tnfsf11 (tumor necrosis factor (ligand) superfamily, member 11)
- Phospho1 (phosphatase, orphan 1)
- Dnajb3 (DnaJ heat shock protein family (Hsp40) member B3)
- Sirt2 (sirtuin 2)
- Dll1 (delta like canonical Notch ligand 1)
- Stag3 (STAG3 cohesin complex component)
- Spns2 (SPNS lysolipid transporter 2, sphingosine-1-phosphate)
- Galnt3 (polypeptide N-acetylgalactosaminyltransferase 3)
- Pbx3 (pre B cell leukemia homeobox 3)
- Ackr1 (atypical chemokine receptor 1)
- Calcr (calcitonin receptor)
- Traf6 (TNF receptor-associated factor 6)
- Bzw2 (basic leucine zipper and W2 domains 2)
- Bhlhe40 (basic helix-loop-helix family, member e40)
- Zfp14 (zinc finger protein 14)
- Setd1a (SET domain containing 1A)
- Ptpn2 (protein tyrosine phosphatase, non-receptor type 2)
- Myo1c (myosin IC)
- Nos3 (nitric oxide synthase 3, endothelial cell)
- Dscc1 (DNA replication and sister chromatid cohesion 1)
- Lhfpl1 (lipoma HMGIC fusion partner-like 1)
